Set: pseudocleavage absent early emb WBPhenotype:0001168
Species: Caenorhabditis elegans
Database: WormEnrichr library RNAi Phenotypes WormBase 2018
Set type: genes associated with a phenotype

Genes (13):
cye-1, cyk-4, cyp-31A2, cyp-31A3, cyp-31A5, dao-5, hel-1, rsa-1, ruvb-1, spd-2, unc-45, ZK1127.5, zyg-11
